Organism: Homo sapiens
Source: Harmonizome dataset DisGeNET Gene-Disease Associations
Set type: disease
Association: gene-disease associations curated from genetic association studies
Measurement: genetic association by data aggregation from genome-wide association and other genetic association studies

Genes (8):
- EFL1 (elongation factor like GTPase 1)
- MDK (midkine)
- SBDS (SBDS ribosome maturation factor)
- PTGS2 (prostaglandin-endoperoxide synthase 2)
- FLT1 (fms related receptor tyrosine kinase 1)
- TYW1 (tRNA-yW synthesizing protein 1 homolog)
- SRP54 (signal recognition particle 54)
- VEGFA (vascular endothelial growth factor A)

Gene list: Shwachman-Diamond Syndrome
Shwachman-Diamond syndrome (SDS) is a rare multisystemic syndrome characterized by chronic and usually mild neutropenia, pancreatic exocrine insufficiency associated with steatorrhea and growth failure, skeletal dysplasia with short stature, and an increased risk of bone marrow aplasia or leukemic transformation. (Orphanet Rare Disease Ontology, Orphanet_811)
Link: https://www.disgenet.org/browser/0/1/0/C4692625
